Gene set: Osteoarthritis_Synovial Membrane_GSE1919
Species: Homo sapiens
Database: Harmonizome dataset GEO Signatures of Differentially Expressed Genes for Diseases
Study: GSE1919
Link: http://www.ncbi.nlm.nih.gov/geo/query/acc.cgi?acc=GSE1919
Set type: disease perturbation
Association: gene-disease associations by differential expression of gene following disease perturbation
Measurement: gene expression by microarray

Increased expression (300):
RGS19, GLB1, TWF2, HNRNPA0, PPP1CA, CMKLR1, PLXNB2, MAN2B1, RER1, TADA3, PARP1, SRPRA, OAZ2, COL1A2, AKR1A1, ETHE1, RHOG, BNIP1, SETD4, MAPKAPK3, PDE6D, DNASE1L1, SLCO2B1, PTPA, CLP1,
ERP29, HLA-DMA, MCM5, ACAA1, PPIL2, EDC4, UCP2, SDHC, DCTD, CNPY3, TOR1A, COX5A, XPO6, RNPEP, TNFRSF25, PARP3, MFNG, NCAPD3, ARAP1, ZWINT, FIBP, TGOLN2, KCTD17, CIAO1, TBXAS1,
TIMP1, GRB2, TSPAN31, PLOD3, RPS6KA1, PAEP, TCTA, AP2S1, PSME1, AP3D1, LAIR1, TCN2, MCM2, TRIM14, BTRC, IFFO1, EIF4E2, WIPF2, NCSTN, ARHGDIB, AFG3L1P, IMPDH1, VAMP8, HLA-DPB1, ZFYVE26,
DCAF11, OR7E12P, VOPP1, ATP6V0E2, LY6G6C, ASH2L, HTR1E, TRIM27, GNA15, TK2, AP1B1, NAGPA, HMGCL, TBC1D2B, FNTB, LASP1, GUSB, ORAI2, PRDX4, DAD1, LTBP1, TMED10, HDLBP, TFDP1, TCF3,
PPIC, ARF3, SRGAP3, FBXO9, CYB561D2, P4HA2, FZD2, RPN2, PFKL, DCAF7, TEX261, MRFAP1L1, ATP6V0B, CORO1A, UBE2I, MICAL2, CSF3R, RAC1, STXBP2, NHERF1, ANKS1A, ATOX1, STOML1, COL8A1, GGCX,
CD68, MAEA, SASH3, AKR7A2, TBL2, NDUFS3, SEPTIN8, ACTB, CCNA2, TMEM131, CYFIP1, SLC37A4, TBCB, DNASE2, NDUFAF3, KDELR3, EGF, COL3A1, CD300A, P2RX5, ST6GAL1, PAK4, ADCY1, CHMP1A, MMP3,
TNPO3, ARHGEF11, CDK6, MTR, SIT1, VAMP5, APOA2, CD37, SELPLG, HLA-DMB, RAB8A, ITGAV, DPAGT1, MLEC, SLC6A6, NAGA, SFXN3, PTTG1, GRN, MLH1, POGZ, IRF8, LINC01565, P2RY6, SYNGR2,
LARS2, LRPAP1, PAX7, CDH11, FBXO7, MKNK1, TYMS, HFE, ARHGEF18, ZNF710, GRK2, KCNMB1, AURKB, ABCA2, USP9X, ATP6V0D1, ALDH3B1, TUBA3D, SCRIB, RGS7, YWHAB, KRT81, ARF5, GUSBP11, WDR37,
RAC3, NAAA, RAE1, IL10RB, MICB, PSMD2, BLMH, TENM4, DOK2, SOCS6, DOLK, COA1, PSD, SLC7A7, FIG4, ATP5F1A, FANCG, IKBKE, PLAAT4, AMHR2, CD4, PSEN2, FOLR2, HMGXB3, EPHB2,
DAXX, YY1, IVNS1ABP, CAPZB, P2RX4, MYDGF, GAA, SCN2B, HK3, ZBED4, GPR19, RAB6B, UNC5B, TRPC4AP, DNAJC8, MR1, ARVCF, RHCE, ADAM8, SLC25A20, CUL2, SLC25A44, PCOLCE, ILF2, SNX17,
SLC7A1, HLA-F, CD53, CRIP1, GNG5, STAG2, NUBP1, ATP2B4, FDXR, DPH2, IGHM, SRD5A1, SSR2, SMO, WSB2, TROAP, PSMB9, PSMB5, POLA2, LRBA, ITM2B, LGALS9, TM9SF1, GM2A, CREB3,
CSNK2A1, FAM53B, RNF44, CBFA2T2, AIF1, GTF3C2, MBD1, EMP3, SPINK5, SIK3, MGAT5, CREBBP, SGCD, SPARC, DDB2, GALR3, EP400, CSK, DDX11, ABR, BLVRA, CPSF4, RASGRP2, PDIA3, MSX2

Decreased expression (300):
GNE, FADS1, RAD23A, RBPMS, CDC37, TSC22D3, ERCC8, AATF, H3-3B, ZFP36L2, ASCC2, H1-10, HNRNPA1, PTMA, AHCYL1, FKBP4, EIF4G1, IL1R1, DAO, GLRX, CYP4B1, SNTB2, RBM3, NACA, PTMS,
AHNAK, CEP164, SSRP1, CYB5A, RPL31, RRAGA, AHSA1, GABARAPL1, STOM, SDC4, ARID5B, NUCLEOLIN, DPEP1, TKT, HSPA5, ARAF, BTG1, HNRNPM, CALB2, NAP1L4, YARS1, SSTR5, LMOD1, HSPA1A, BRD2,
TXNIP, FASN, TSC22D1, TGIF1, DIMT1, GARRE1, SRSF4, SLC39A14, NUDT2, RPS20, MAP1LC3B, ZFAND5, FOSL2, PPP1R11, FNBP4, GADD45B, NONO, COL9A1, TEAD4, PDE2A, KLC1, CLDN5, ACLY, BECN1, TGFBR2,
ADGRG1, ATF4, ARIH2, MCF2L, VGLL4, LDHA, EHBP1, LDHB, SFPQ, DCTN1, RBM6, CDC42EP3, PA2G4, DNAJB6, FOXO3, HSPA6, PRDX6, ITPKC, U2AF2, ZFP36L1, ADM, CA4, FAM107A, SUN2, PLPP3,
TMT1A, DEPP1, GADD45A, KANK3, NDEL1, GCDH, RPS27, AARS1, SORBS3, NID1, EIF1, UPP1, HSF1, HEBP2, RPL34, DUSP4, MAP1B, HMGB2, MAST4, SUGP2, INSIG1, SEC14L1, PES1, ARC, JUN,
ADRA2C, AGPAT2, RASSF1, CNN3, NOLC1, CAV2, BCL7A, SPRY1, ITGA5, TLE5, CDO1, DYRK3, EIF4EBP2, GPC3, HCRT, GBE1, ZBTB5, PPP2R2A, ZNF337, MTA1, LPP, TOB1, MYO10, DNAJB1, DNPEP,
RHOB, CDC42EP4, SRPX, PABPN1, TIMM44, TSPAN6, CFH, CEBPB, CR1L, COL6A3, PIM1, ADIPOR2, UBC, RPL14, MID1, WIZ, CCDC69, HSPB1, TUBB4A, LPIN1, YBX1, BNIP3, PRPF4, FDPS, TBC1D8,
MAN2A2, CEBPD, CIZ1, BCAM, MTHFD2, CDKN1A, SIAH1, ST3GAL4, KLF7, SREBF1, EXOSC2, PDE4A, FST, SMAGP, MT1B, SYNE2, POLR2J, SOX2, RPS25, SEMA3F, CCNI, CD34, SF3A2, PHC2, NUDC,
GSN, CHST7, TF, RRAD, NFKBIA, RPL7, PNRC1, DLST, CRY1, ATP7A, AOX1, KDM4A, NNMT, MT1X, CLK3, CALCOCO1, RPS24, PGRMC2, STK24, GARS1, CDK2, WEE1, SFSWAP, DKC1, TOMM70,
RPS23, CACNB3, ASNS, ACSL1, SERPINA3, RPL36A, DNAH9, ENOX2, RPL9, NFIL3, CCT7, TSPYL2, UQCRFS1, PPP2CB, CSDC2, ELL, GDI1, PCBP1, TICAM1, RPL30, SGCE, STAT5A, RELA, ILF3, XYLB,
PTGER3, FAM193A, RRAS2, VSTM4, SLC7A6, RPL28, SCD, MAPK8IP1, UVRAG, ACR, NNAT, PLXNB1, ACACA, CACNB1, E2F4, ACO1, FDFT1, RPLP2, KRT7, AVPR1A, SASH1, RBMS3, PER1, PRPF3, BUD31,
RAN, NXF1, SARS1, SORD, GLUL, LOC155060, PNMT, ZNF384, GRP, HERC2P2, AFG3L2, ABCF1, SLC33A1, NR2F2, DAAM2, SYDE1, NFE2L1, TBC1D22A, TRA2A, TRAF3IP2, TMED2, ETV4, C6, ENTREP1, KAT8
